# UAGUGCG

Organism: Gallus gallus
Source: miEAA, miRBase Seed family mature

microRNAs (1):
- gga-miR-1552-5p
